# EHT 5372

Organism: Homo sapiens
Source: Probes & Drugs

Targets (12):
- CDK1 (cyclin dependent kinase 1): biochemical pActivity 7.64
- CDK2 (cyclin dependent kinase 2): biochemical pActivity 7.05
- CDK4 (cyclin dependent kinase 4): biochemical pActivity 7.23
- CLK1 (CDC like kinase 1): biochemical pActivity 7.64
- CLK2 (CDC like kinase 2): biochemical pActivity 7.05
- CLK4 (CDC like kinase 4): biochemical pActivity 7.23
- DYRK1A (dual specificity tyrosine phosphorylation regulated kinase 1A): biochemical pActivity 9.66
- DYRK1B (dual specificity tyrosine phosphorylation regulated kinase 1B): biochemical pActivity 9.55
- DYRK2 (dual specificity tyrosine phosphorylation regulated kinase 2): biochemical pActivity 7.97
- DYRK3 (dual specificity tyrosine phosphorylation regulated kinase 3): biochemical pActivity 7.03
- GSK3A (glycogen synthase kinase 3 alpha): biochemical pActivity 8.13
- GSK3B (glycogen synthase kinase 3 beta): biochemical pActivity 6.66
